Set: purine ribonucleotide biosynthetic process (GO:0009152)
Species: Caenorhabditis elegans
Database: WormEnrichr library GO Biological Process GeneRIF
Set type: genes linked to the term through PubMed papers that mention both

Genes (19):
acox-1.1, acox-1.2, arl-13, arl-3, dlk-1, egl-4, gcy-8, glb-5, gpa-3, hif-1, kcc-3, laf-1, mei-1, odr-1, pab-1, pab-2, tax-4, umps-1, unc-119
